Organism: Saccharomyces cerevisiae S288C
Source: Gene Ontology annotations
Aspect: molecular function
Evidence codes: IBA biological aspect of ancestor; IEA electronic annotation; IMP mutant phenotype; RCA reviewed computational analysis

Genes annotated directly (1):
- RKI1: enables, IMP PMID:8929392; IEA; IBA; RCA (part of pentose-phosphate shunt, non-oxidative branch; occurs in cytosol; has input D-ribulose 5-phosphate(2-); has output D-ribofuranose 5-phosphate(2-)); 1 more

GO term: ribose-5-phosphate isomerase activity
Catalysis of the reaction: aldehydo-D-ribose 5-phosphate = D-ribulose 5-phosphate.
Identifier: GO:0004751
Synonyms: 5-phosphoribose isomerase activity; D-ribose 5-phosphate isomerase activity; D-ribose-5-phosphate aldose-ketose-isomerase activity; D-ribose-5-phosphate ketol-isomerase activity; pentose phosphate isomerase (PPI); phosphopentoseisomerase activity
Parent terms: is a intramolecular oxidoreductase activity, interconverting aldoses and ketoses
